Structure: anterior endoderm (part 2 of 2)
Species: Drosophila melanogaster
Database: Alliance of Genome Resources curated wild-type expression
Description: The anterior part of the endoderm from its invagination during stage 7 to the epithelial-to-mesenchymal transition in late stage 8 when it become anterior midgut primordium. The invaginating anterior endoderm makes a short furrow that forms the cross bar of a T whose stem is the ventral furrow. After invagination, the cells divide once before the mesenchymal to epithelial transition.
Identifier: FBbt:00005559
Synonyms: antEndo
Parent terms: is a multicellular structure; part of endoderm; part of stage 7 embryo; part of stage 8 embryo

Genes expressed here, continued:
- msk: (embryonic stage 9, RNA in situ); (embryonic stage 10, RNA in situ)
- mbc: (embryonic stage 9, RNA in situ); (embryonic stage 10, RNA in situ)
- Bub3: (embryonic stage 10, RNA in situ); (embryonic stage 9, RNA in situ)
- Septin5: (embryonic stage 10, RNA in situ); (embryonic stage 9, RNA in situ)
- CG9123: (embryonic stage 9, RNA in situ); (embryonic stage 10, RNA in situ)
- Serinc: (embryonic stage 10, RNA in situ); (embryonic stage 9, RNA in situ)
- MED17: (embryonic stage 9, RNA in situ); (embryonic stage 10, RNA in situ)
- Non3: (embryonic stage 10, RNA in situ); (embryonic stage 9, RNA in situ)
- Thor: (embryonic stage 9, RNA in situ); (embryonic stage 10, RNA in situ)
- Chrac-14: (embryonic stage 9, RNA in situ); (embryonic stage 10, RNA in situ)
- VhaM9.7-b: (embryonic stage 10, RNA in situ); (embryonic stage 9, RNA in situ)
- CG7044: (embryonic stage 9, RNA in situ); (embryonic stage 10, RNA in situ)
- shep: (embryonic stage 9, RNA in situ); (embryonic stage 10, RNA in situ)
- GstD3: (embryonic stage 9, RNA in situ); (embryonic stage 10, RNA in situ)
- mRpS18A: (embryonic stage 9, RNA in situ); (embryonic stage 10, RNA in situ)
- Delta: (embryonic stage 9, RNA in situ); (embryonic stage 10, RNA in situ)
- Rnp4F: (embryonic stage 10, RNA in situ); (embryonic stage 9, RNA in situ)
- CG34195 (uncharacterized protein): (embryonic stage 10, RNA in situ); (embryonic stage 9, RNA in situ)
- Aldh: (embryonic stage 10, RNA in situ); (embryonic stage 9, RNA in situ)
- CG6830: (embryonic stage 9, RNA in situ); (embryonic stage 10, RNA in situ)
- Skp2: (embryonic stage 9, RNA in situ); (embryonic stage 10, RNA in situ)
- Sf3b6: (embryonic stage 9, RNA in situ); (embryonic stage 10, RNA in situ)
- kri: (embryonic stage 9, RNA in situ); (embryonic stage 10, RNA in situ)
- Rtel1: (embryonic stage 9, RNA in situ); (embryonic stage 10, RNA in situ)
- cyp33: (embryonic stage 9, RNA in situ); (embryonic stage 10, RNA in situ)
- CHES-1-like (Checkpoint suppressor 1-like): (embryonic stage 9, RNA in situ); (embryonic stage 10, RNA in situ)
- CG1233 (uncharacterized protein): (embryonic stage 10, RNA in situ); (embryonic stage 9, RNA in situ)
- Hayan: (embryonic stage 9, RNA in situ); (embryonic stage 10, RNA in situ)
- Rbf: (embryonic stage 9, RNA in situ); (embryonic stage 10, RNA in situ)
- path (pathetic): (embryonic stage 9, RNA in situ); (embryonic stage 10, RNA in situ)
- CG11555: (embryonic stage 10, RNA in situ); (embryonic stage 9, RNA in situ)
- M1BP: (embryonic stage 9, RNA in situ); (embryonic stage 10, RNA in situ)
- dbe: (embryonic stage 9, RNA in situ); (embryonic stage 10, RNA in situ)
- Cul1: (embryonic stage 9, RNA in situ); (embryonic stage 10, RNA in situ)
- CG42232: (embryonic stage 10, RNA in situ); (embryonic stage 9, RNA in situ)
- AlkB: (embryonic stage 9, RNA in situ); (embryonic stage 10, RNA in situ)
- ND-24: (embryonic stage 9, RNA in situ); (embryonic stage 10, RNA in situ)
- Gart: (embryonic stage 10, RNA in situ); (embryonic stage 9, RNA in situ)
- Cyp12d1-d: (embryonic stage 9, RNA in situ); (embryonic stage 10, RNA in situ)
- Hel89B: (embryonic stage 9, RNA in situ); (embryonic stage 10, RNA in situ)
- CG10467: (embryonic stage 10, RNA in situ); (embryonic stage 9, RNA in situ)
- E(spl)m8-HLH: (embryonic stage 10, RNA in situ); (embryonic stage 9, RNA in situ)
- CG8478: (embryonic stage 10, RNA in situ); (embryonic stage 9, RNA in situ)
- Prosbeta6: (embryonic stage 10, RNA in situ); (embryonic stage 9, RNA in situ)
- eIF3g1: (embryonic stage 9, RNA in situ); (embryonic stage 10, RNA in situ)
- Poc1: (embryonic stage 10, RNA in situ); (embryonic stage 9, RNA in situ)
- sbb: (embryonic stage 10, RNA in situ); (embryonic stage 9, RNA in situ)
- Chchd3: (embryonic stage 9, RNA in situ); (embryonic stage 10, RNA in situ)
- Sf3b2: (embryonic stage 10, RNA in situ); (embryonic stage 9, RNA in situ)
- Dph2: (embryonic stage 10, RNA in situ); (embryonic stage 9, RNA in situ)
- Tim9a: (embryonic stage 9, RNA in situ); (embryonic stage 10, RNA in situ)
- Sf3b3: (embryonic stage 9, RNA in situ); (embryonic stage 10, RNA in situ)
- phr6-4: (embryonic stage 10, RNA in situ); (embryonic stage 9, RNA in situ)
- Diap1: (embryonic stage 10, RNA in situ); (embryonic stage 9, RNA in situ)
- Tom70 (Translocase of outer membrane 70): (embryonic stage 10, RNA in situ); (embryonic stage 9, RNA in situ)
- Elp2: (embryonic stage 9, RNA in situ); (embryonic stage 10, RNA in situ)
- pit: (embryonic stage 9, RNA in situ); (embryonic stage 10, RNA in situ)
- Cdc14: (embryonic stage 9, RNA in situ); (embryonic stage 10, RNA in situ)
- Flacc: (embryonic stage 10, RNA in situ); (embryonic stage 9, RNA in situ)
- CG8531: (embryonic stage 9, RNA in situ); (embryonic stage 10, RNA in situ)
- RabGGTb: (embryonic stage 9, RNA in situ); (embryonic stage 10, RNA in situ)
- Max: (embryonic stage 9, RNA in situ); (embryonic stage 10, RNA in situ)
- Nsun5: (embryonic stage 9, RNA in situ); (embryonic stage 10, RNA in situ)
- Rel: (embryonic stage 9, RNA in situ); (embryonic stage 10, RNA in situ)
- CG8414 (uncharacterized protein): (embryonic stage 9, RNA in situ); (embryonic stage 10, RNA in situ)
- mira: (embryonic stage 10, RNA in situ); (embryonic stage 9, RNA in situ)
- Ahcy: (embryonic stage 10, RNA in situ); (embryonic stage 9, RNA in situ)
- tmod (tropomodulin): (embryonic stage 9, RNA in situ); (embryonic stage 10, RNA in situ)
- Ubc2: (embryonic stage 9, RNA in situ); (embryonic stage 10, RNA in situ)
- CG11247: (embryonic stage 10, RNA in situ); (embryonic stage 9, RNA in situ)
- janA: (embryonic stage 10, RNA in situ); (embryonic stage 9, RNA in situ)
- pdgy: (embryonic stage 9, RNA in situ); (embryonic stage 10, RNA in situ)
- CG33217: (embryonic stage 9, RNA in situ); (embryonic stage 10, RNA in situ)
- moody: (embryonic stage 9, RNA in situ); (embryonic stage 10, RNA in situ)
- mRpS14: (embryonic stage 10, RNA in situ); (embryonic stage 9, RNA in situ)
- Polr1E: (embryonic stage 9, RNA in situ); (embryonic stage 10, RNA in situ)
- srl: (embryonic stage 9, RNA in situ); (embryonic stage 10, RNA in situ)
- CG13126 (uncharacterized protein): (embryonic stage 10, RNA in situ); (embryonic stage 9, RNA in situ)
- Ssdp: (embryonic stage 9, RNA in situ); (embryonic stage 10, RNA in situ)
- Rho1: (embryonic stage 10, RNA in situ); (embryonic stage 9, RNA in situ)
- Gmd: (embryonic stage 10, RNA in situ); (embryonic stage 9, RNA in situ)
- Gem2: (embryonic stage 10, RNA in situ); (embryonic stage 9, RNA in situ)
- step: (embryonic stage 9, RNA in situ); (embryonic stage 10, RNA in situ)
- Cul3: (embryonic stage 10, RNA in situ); (embryonic stage 9, RNA in situ)
- Egfrap: (embryonic stage 10, RNA in situ); (embryonic stage 9, RNA in situ)
- CG17752: (embryonic stage 9, RNA in situ); (embryonic stage 10, RNA in situ)
- CG32276: (embryonic stage 9, RNA in situ); (embryonic stage 10, RNA in situ)
- Mcm2: (embryonic stage 10, RNA in situ); (embryonic stage 9, RNA in situ)
- CG33099: (embryonic stage 9, RNA in situ); (embryonic stage 10, RNA in situ)
- CG3224: (embryonic stage 10, RNA in situ); (embryonic stage 9, RNA in situ)
- c12.1: (embryonic stage 10, RNA in situ); (embryonic stage 9, RNA in situ)
- CG6345: (embryonic stage 10, RNA in situ); (embryonic stage 9, RNA in situ)
- CG11417: (embryonic stage 10, RNA in situ); (embryonic stage 9, RNA in situ)
- knrl: (embryonic stage 9, RNA in situ); (embryonic stage 10, RNA in situ)
- Noc2: (embryonic stage 10, RNA in situ); (embryonic stage 9, RNA in situ)
- CG3732: (embryonic stage 10, RNA in situ); (embryonic stage 9, RNA in situ)
- Cortactin: (embryonic stage 10, RNA in situ); (embryonic stage 9, RNA in situ)
- NHP2: (embryonic stage 9, RNA in situ); (embryonic stage 10, RNA in situ)
- RhoGAP71E: (embryonic stage 10, RNA in situ); (embryonic stage 9, RNA in situ)
- EndoG: (embryonic stage 10, RNA in situ); (embryonic stage 9, RNA in situ)
- Agpat3: (embryonic stage 9, RNA in situ); (embryonic stage 10, RNA in situ)
- ast: (embryonic stage 9, RNA in situ); (embryonic stage 10, RNA in situ)
- CG33111: (embryonic stage 10, RNA in situ); (embryonic stage 9, RNA in situ)
- AdipoR: (embryonic stage 9, RNA in situ); (embryonic stage 10, RNA in situ)
- mge: (embryonic stage 9, RNA in situ); (embryonic stage 10, RNA in situ)
- Tre1: (embryonic stage 10, RNA in situ); (embryonic stage 9, RNA in situ)
- egg: (embryonic stage 9, RNA in situ); (embryonic stage 10, RNA in situ)
- CG8067: (embryonic stage 10, RNA in situ); (embryonic stage 9, RNA in situ)
- Galt: (embryonic stage 10, RNA in situ); (embryonic stage 9, RNA in situ)
- Ost48: (embryonic stage 9, RNA in situ); (embryonic stage 10, RNA in situ)
- mago: (embryonic stage 9, RNA in situ); (embryonic stage 10, RNA in situ)
- eEF1delta: (embryonic stage 9, RNA in situ); (embryonic stage 10, RNA in situ)
- bru2 (bruno 2): (embryonic stage 9, RNA in situ); (embryonic stage 10, RNA in situ)
- Vha100-2: (embryonic stage 10, RNA in situ); (embryonic stage 9, RNA in situ)
- Cam: (embryonic stage 10, RNA in situ); (embryonic stage 9, RNA in situ)
- Raf: (embryonic stage 9, RNA in situ); (embryonic stage 10, RNA in situ)
- Prx6c: (embryonic stage 9, RNA in situ); (embryonic stage 10, RNA in situ)
- ImpE2: (embryonic stage 9, RNA in situ); (embryonic stage 10, RNA in situ)
- IntS4: (embryonic stage 9, RNA in situ); (embryonic stage 10, RNA in situ)
- car: (embryonic stage 9, RNA in situ); (embryonic stage 10, RNA in situ)
- rept: (embryonic stage 8, RNA in situ) PMID:11080158; (embryonic stage 10, RNA in situ); 3 more
- Desat1: (embryonic stage 9, RNA in situ); (embryonic stage 10, RNA in situ)
- Nxt1: (embryonic stage 9, RNA in situ); (embryonic stage 10, RNA in situ)
- l(2)05287: (embryonic stage 10, RNA in situ); (embryonic stage 9, RNA in situ)
- phu: (embryonic stage 10, RNA in situ); (embryonic stage 9, RNA in situ)
- f-cup: (embryonic stage 9, RNA in situ); (embryonic stage 10, RNA in situ)
- zfh2: (embryonic stage 9, RNA in situ); (embryonic stage 10, RNA in situ)
- CG11267: (embryonic stage 9, RNA in situ); (embryonic stage 10, RNA in situ)
- CG3036: (embryonic stage 10, RNA in situ); (embryonic stage 9, RNA in situ)
- rump: (embryonic stage 9, RNA in situ); (embryonic stage 10, RNA in situ)
- nop5: (embryonic stage 10, RNA in situ); (embryonic stage 9, RNA in situ)
- Tmep: (embryonic stage 10, RNA in situ); (embryonic stage 9, RNA in situ)
- CG1529: (embryonic stage 9, RNA in situ); (embryonic stage 10, RNA in situ)
- lab: (embryonic stage 9, RNA in situ); (embryonic stage 10, RNA in situ)
- CG8468: (embryonic stage 9, RNA in situ); (embryonic stage 10, RNA in situ)
- for: (embryonic stage 9, RNA in situ); (embryonic stage 10, RNA in situ)
- CG6937: (embryonic stage 9, RNA in situ); (embryonic stage 10, RNA in situ)
- CG31810: (embryonic stage 9, RNA in situ); (embryonic stage 10, RNA in situ)
- slim: (embryonic stage 10, RNA in situ); (embryonic stage 9, RNA in situ)
- Arl6IP1: (embryonic stage 10, RNA in situ); (embryonic stage 9, RNA in situ)
- CG3008: (embryonic stage 9, RNA in situ); (embryonic stage 10, RNA in situ)
- Pde11: (embryonic stage 10, RNA in situ); (embryonic stage 9, RNA in situ)
- Trm7-32: (embryonic stage 9, RNA in situ); (embryonic stage 10, RNA in situ)
- Zasp52: (embryonic stage 9, RNA in situ); (embryonic stage 10, RNA in situ)
- CG7889: (embryonic stage 9, RNA in situ); (embryonic stage 10, RNA in situ)
- Eip63E: (embryonic stage 9, RNA in situ); (embryonic stage 10, RNA in situ)
- CG6695: (embryonic stage 9, RNA in situ); (embryonic stage 10, RNA in situ)
- CG9467: (embryonic stage 9, RNA in situ); (embryonic stage 10, RNA in situ)
- COX4: (embryonic stage 9, RNA in situ); (embryonic stage 10, RNA in situ)
- Ns2: (embryonic stage 9, RNA in situ); (embryonic stage 10, RNA in situ)
- E(z) (Enhancer of zeste): (embryonic stage 9, RNA in situ); (embryonic stage 10, RNA in situ)
- CG12576 (uncharacterized protein): (embryonic stage 9, RNA in situ); (embryonic stage 10, RNA in situ)
- Slh: (embryonic stage 9, RNA in situ); (embryonic stage 10, RNA in situ)
- dco: (embryonic stage 9, RNA in situ); (embryonic stage 10, RNA in situ)
- CG18273: (embryonic stage 9, RNA in situ); (embryonic stage 10, RNA in situ)
- CG10365: (embryonic stage 9, RNA in situ); (embryonic stage 10, RNA in situ)
- ATP6AP2 (ATPase H+ transporting accessory protein 2): (embryonic stage 10, RNA in situ); (embryonic stage 9, RNA in situ)
- Nadk2: (embryonic stage 10, RNA in situ); (embryonic stage 9, RNA in situ)
- Atu: (embryonic stage 9, RNA in situ); (embryonic stage 10, RNA in situ)
- wal: (embryonic stage 9, RNA in situ); (embryonic stage 10, RNA in situ)
- alphaCOP: (embryonic stage 10, RNA in situ); (embryonic stage 9, RNA in situ)
- COX5B: (embryonic stage 10, RNA in situ); (embryonic stage 9, RNA in situ)
- Glos: (embryonic stage 9, RNA in situ); (embryonic stage 10, RNA in situ)
- Mes2: (embryonic stage 9, RNA in situ); (embryonic stage 10, RNA in situ)
- Mad1: (embryonic stage 9, RNA in situ); (embryonic stage 10, RNA in situ)
- ebi: (embryonic stage 9, RNA in situ); (embryonic stage 10, RNA in situ)
- CG6565: (embryonic stage 9, RNA in situ); (embryonic stage 10, RNA in situ)
- crq: (embryonic stage 9, RNA in situ); (embryonic stage 10, RNA in situ)
- CG8289: (embryonic stage 9, RNA in situ); (embryonic stage 10, RNA in situ)
- Keap1: (embryonic stage 10, RNA in situ); (embryonic stage 9, RNA in situ)
- kat80: (embryonic stage 10, RNA in situ); (embryonic stage 9, RNA in situ)
- CG3847: (embryonic stage 9, RNA in situ); (embryonic stage 10, RNA in situ)
- CG5800: (embryonic stage 9, RNA in situ); (embryonic stage 10, RNA in situ)
- MTPAP: (embryonic stage 10, RNA in situ); (embryonic stage 9, RNA in situ)
- Bin1: (embryonic stage 9, RNA in situ); (embryonic stage 10, RNA in situ)
- CG4553 (uncharacterized protein): (embryonic stage 9, RNA in situ); (embryonic stage 10, RNA in situ)
- Ack-like: (embryonic stage 9, RNA in situ); (embryonic stage 10, RNA in situ)
- DNaseII: (embryonic stage 10, RNA in situ); (embryonic stage 9, RNA in situ)
- pths (porthos): (embryonic stage 10, RNA in situ); (embryonic stage 9, RNA in situ)
- cathD: (embryonic stage 9, RNA in situ); (embryonic stage 10, RNA in situ)
- Uqcc1: (embryonic stage 10, RNA in situ); (embryonic stage 9, RNA in situ)
- TBC1d7: (embryonic stage 9, RNA in situ); (embryonic stage 10, RNA in situ)
- MESR3: (embryonic stage 9, RNA in situ); (embryonic stage 10, RNA in situ)
- Cdk1 (Cyclin-dependent kinase 1): (embryonic stage 9, RNA in situ); (embryonic stage 10, RNA in situ)
- mRpL27 (mitochondrial ribosomal protein L27): (embryonic stage 10, RNA in situ); (embryonic stage 9, RNA in situ)
- ben: (embryonic stage 9, RNA in situ); (embryonic stage 10, RNA in situ)
- mRpL14: (embryonic stage 10, RNA in situ); (embryonic stage 9, RNA in situ)
- peb: (embryonic stage 10, RNA in situ); (embryonic stage 9, RNA in situ)
- mars: (embryonic stage 9, RNA in situ); (embryonic stage 10, RNA in situ)
- Polr1B: (embryonic stage 9, RNA in situ); (embryonic stage 10, RNA in situ)
- mRpS30: (embryonic stage 10, RNA in situ); (embryonic stage 9, RNA in situ)
- Sgt1: (embryonic stage 10, RNA in situ); (embryonic stage 9, RNA in situ)
- CG32176: (embryonic stage 10, RNA in situ); (embryonic stage 9, RNA in situ)
- mAcon1: (embryonic stage 9, RNA in situ); (embryonic stage 10, RNA in situ)
- Pepck1: (embryonic stage 10, RNA in situ); (embryonic stage 9, RNA in situ)
- Tfb5: (embryonic stage 10, RNA in situ); (embryonic stage 9, RNA in situ)
- Rbp1: (embryonic stage 9, RNA in situ); (embryonic stage 10, RNA in situ)
- Elp1: (embryonic stage 9, RNA in situ); (embryonic stage 10, RNA in situ)
- Septin2: (embryonic stage 10, RNA in situ); (embryonic stage 9, RNA in situ)
- ND-30: (embryonic stage 9, RNA in situ); (embryonic stage 10, RNA in situ)
- CG8353: (embryonic stage 10, RNA in situ); (embryonic stage 9, RNA in situ)
- Sema5c (Semaphorin 5c): (embryonic stage 10, RNA in situ); (embryonic stage 9, RNA in situ)
- Brd7-9 (Bromodomain containing 7/9): (embryonic stage 10, RNA in situ); (embryonic stage 9, RNA in situ)
- emb (embargoed): (embryonic stage 10, RNA in situ); (embryonic stage 9, RNA in situ)
- miple2: (embryonic stage 9, RNA in situ); (embryonic stage 10, RNA in situ)
- CG13005: (embryonic stage 10, RNA in situ); (embryonic stage 9, RNA in situ)
- nmd: (embryonic stage 9, RNA in situ); (embryonic stage 10, RNA in situ)
- put (punt): (embryonic stage 10, RNA in situ); (embryonic stage 9, RNA in situ)
- mor (moira): (embryonic stage 9, RNA in situ); (embryonic stage 10, RNA in situ)
- Cpsf73: (embryonic stage 9, RNA in situ); (embryonic stage 10, RNA in situ)
- Paics: (embryonic stage 9, RNA in situ); (embryonic stage 10, RNA in situ)
- CG12730: (embryonic stage 9, RNA in situ); (embryonic stage 10, RNA in situ)
- NKAIN: (embryonic stage 9, RNA in situ); (embryonic stage 10, RNA in situ)
- CG11123: (embryonic stage 10, RNA in situ); (embryonic stage 9, RNA in situ)
- CD98hc: (embryonic stage 10, RNA in situ); (embryonic stage 9, RNA in situ)
- ath: (embryonic stage 9, RNA in situ); (embryonic stage 10, RNA in situ)
- Tailor: (embryonic stage 10, RNA in situ); (embryonic stage 9, RNA in situ)
- whd: (embryonic stage 9, RNA in situ); (embryonic stage 10, RNA in situ)
- CG3927: (embryonic stage 10, RNA in situ); (embryonic stage 9, RNA in situ)
- mRpL2 (mitochondrial ribosomal protein L2): (embryonic stage 9, RNA in situ); (embryonic stage 10, RNA in situ)
- CG7182: (embryonic stage 10, RNA in situ); (embryonic stage 9, RNA in situ)
- CG1622: (embryonic stage 9, RNA in situ); (embryonic stage 10, RNA in situ)
- CG12177: (embryonic stage 10, RNA in situ); (embryonic stage 9, RNA in situ)
- Hsp83: (embryonic stage 9, RNA in situ); (embryonic stage 10, RNA in situ)
- Glut4EF: (embryonic stage 10, RNA in situ); (embryonic stage 9, RNA in situ)
- eIF3e: (embryonic stage 9, RNA in situ); (embryonic stage 10, RNA in situ)
- TFAM: (embryonic stage 10, RNA in situ); (embryonic stage 9, RNA in situ)
- mtd (mustard): (embryonic stage 10, RNA in situ); (embryonic stage 9, RNA in situ)
- MED6 (Mediator complex subunit 6): (embryonic stage 9, RNA in situ); (embryonic stage 10, RNA in situ)
- CG44774: (embryonic stage 10, RNA in situ); (embryonic stage 9, RNA in situ)
- CG3719: (embryonic stage 9, RNA in situ); (embryonic stage 10, RNA in situ)
- Cip4: (embryonic stage 10, RNA in situ); (embryonic stage 9, RNA in situ)
- TfIIA-S: (embryonic stage 9, RNA in situ); (embryonic stage 10, RNA in situ)
- Cyp12d1-p: (embryonic stage 9, RNA in situ); (embryonic stage 10, RNA in situ)
- mRpL23: (embryonic stage 9, RNA in situ); (embryonic stage 10, RNA in situ)
- Glg1 (Golgi complex-localized glycoprotein 1): (embryonic stage 9, RNA in situ); (embryonic stage 10, RNA in situ)
- Hacl (2-hydroxyacyl-CoA lyase): (embryonic stage 10, RNA in situ); (embryonic stage 9, RNA in situ)
- Dlc90F: (embryonic stage 10, RNA in situ); (embryonic stage 9, RNA in situ)
- Vha68-3: (embryonic stage 9, RNA in situ); (embryonic stage 10, RNA in situ)
- Dp: (embryonic stage 10, RNA in situ); (embryonic stage 9, RNA in situ)
- Grip: (embryonic stage 10, RNA in situ); (embryonic stage 9, RNA in situ)
- CG10053 (uncharacterized protein): (embryonic stage 9, RNA in situ); (embryonic stage 10, RNA in situ)
- pdm2: (embryonic stage 9, RNA in situ); (embryonic stage 10, RNA in situ)
- Elp3: (embryonic stage 10, RNA in situ); (embryonic stage 9, RNA in situ)
- pnt: (embryonic stage 7, RNA in situ) PMID:1577186; (embryonic stage 8, RNA in situ) PMID:1577186
- MFS14: (embryonic stage 9, RNA in situ); (embryonic stage 10, RNA in situ)
- LanA: (embryonic stage 10, RNA in situ); (embryonic stage 9, RNA in situ)
- ZnT63C: (embryonic stage 10, RNA in situ); (embryonic stage 9, RNA in situ)
- GstD1: (embryonic stage 10, RNA in situ); (embryonic stage 9, RNA in situ)
- Dg: (embryonic stage 10, RNA in situ); (embryonic stage 9, RNA in situ)
- CG34150: (embryonic stage 10, RNA in situ); (embryonic stage 9, RNA in situ)
- Pop2: (embryonic stage 9, RNA in situ); (embryonic stage 10, RNA in situ)
- Pdp1: (embryonic stage 9, RNA in situ); (embryonic stage 10, RNA in situ)
- Nplp2 (Neuropeptide-like precursor 2): (embryonic stage 10, RNA in situ); (embryonic stage 9, RNA in situ)
- aay: (embryonic stage 10, RNA in situ); (embryonic stage 9, RNA in situ)
- scramb2: (embryonic stage 10, RNA in situ); (embryonic stage 9, RNA in situ)
- mir-184: (embryonic stage 9, RNA in situ) PMID:16330759; (embryonic stage 11, RNA in situ) PMID:16330759; 3 more
- Gcn5: (embryonic stage 10, RNA in situ); (embryonic stage 9, RNA in situ)
- CG30460: (embryonic stage 9, RNA in situ); (embryonic stage 10, RNA in situ)
- Bcs1: (embryonic stage 9, RNA in situ); (embryonic stage 10, RNA in situ)
- spoon (spoonbill): (embryonic stage 10, RNA in situ); (embryonic stage 9, RNA in situ)
- mRpL51: (embryonic stage 10, RNA in situ); (embryonic stage 9, RNA in situ)
- bys: (embryonic stage 9, RNA in situ); (embryonic stage 10, RNA in situ)
- CG12128: (embryonic stage 10, RNA in situ); (embryonic stage 9, RNA in situ)
- Spt: (embryonic stage 9, RNA in situ); (embryonic stage 10, RNA in situ)
- l(3)07882: (embryonic stage 10, RNA in situ); (embryonic stage 9, RNA in situ)
- eIF2γ: (embryonic stage 10, RNA in situ); (embryonic stage 9, RNA in situ)
- Set8: (embryonic stage 9, RNA in situ); (embryonic stage 10, RNA in situ)
- GATAe (GATAe): (embryonic stage 10, RNA in situ); (embryonic stage 9, RNA in situ)
- ClpP (Caseinolytic protease proteolytic subunit): (embryonic stage 10, RNA in situ); (embryonic stage 9, RNA in situ)
- CG46280: (embryonic stage 9, RNA in situ); (embryonic stage 10, RNA in situ)
- CG4338: (embryonic stage 9, RNA in situ); (embryonic stage 10, RNA in situ)
- RpS12: (embryonic stage 10, RNA in situ); (embryonic stage 9, RNA in situ)
- CG7766: (embryonic stage 10, RNA in situ); (embryonic stage 9, RNA in situ)
- Atac2: (embryonic stage 9, RNA in situ); (embryonic stage 10, RNA in situ)
- bowl: (embryonic stage 10, RNA in situ); (embryonic stage 9, RNA in situ)
- Cad74A: (embryonic stage 9, RNA in situ); (embryonic stage 10, RNA in situ)
- ras: (embryonic stage 9, RNA in situ); (embryonic stage 10, RNA in situ)
- CG8818: (embryonic stage 9, RNA in situ); (embryonic stage 10, RNA in situ)
- Gfat2: (embryonic stage 10, RNA in situ); (embryonic stage 9, RNA in situ)
- su(Hw): (embryonic stage 9, RNA in situ); (embryonic stage 10, RNA in situ)
- RhoGDI: (embryonic stage 9, RNA in situ); (embryonic stage 10, RNA in situ)
- peng: (embryonic stage 10, RNA in situ); (embryonic stage 9, RNA in situ)
- Dp1: (embryonic stage 9, RNA in situ); (embryonic stage 10, RNA in situ)
- pont: (embryonic stage 6, RNA in situ) PMID:11080158; (embryonic stage 8, RNA in situ) PMID:11080158; 3 more
- Set: (embryonic stage 10, RNA in situ); (embryonic stage 9, RNA in situ)
- Akt: (embryonic stage 9, RNA in situ); (embryonic stage 10, RNA in situ)
- ND-39: (embryonic stage 9, RNA in situ); (embryonic stage 10, RNA in situ)
- Ibf2: (embryonic stage 10, RNA in situ); (embryonic stage 9, RNA in situ)
- CG11007: (embryonic stage 9, RNA in situ); (embryonic stage 10, RNA in situ)
- frj: (embryonic stage 9, RNA in situ); (embryonic stage 10, RNA in situ)
- CG2246: (embryonic stage 10, RNA in situ); (embryonic stage 9, RNA in situ)
- Cpsf100: (embryonic stage 10, RNA in situ); (embryonic stage 9, RNA in situ)
- CG1637: (embryonic stage 10, RNA in situ); (embryonic stage 9, RNA in situ)
- nSMase: (embryonic stage 10, RNA in situ); (embryonic stage 9, RNA in situ)
- RpL13A: (embryonic stage 9, RNA in situ); (embryonic stage 10, RNA in situ)
- CG16753: (embryonic stage 9, RNA in situ); (embryonic stage 10, RNA in situ)
- Prosalpha4: (embryonic stage 9, RNA in situ); (embryonic stage 10, RNA in situ)
- Bdp1: (embryonic stage 10, RNA in situ); (embryonic stage 9, RNA in situ)
- CG4080: (embryonic stage 10, RNA in situ); (embryonic stage 9, RNA in situ)
- CG8230: (embryonic stage 9, RNA in situ); (embryonic stage 10, RNA in situ)
- pod1: (embryonic stage 9, RNA in situ); (embryonic stage 10, RNA in situ)
- Aatf (Apoptosis antagonizing transcription factor): (embryonic stage 9, RNA in situ); (embryonic stage 10, RNA in situ)
- MESR4 (Misexpression suppressor of ras 4): (embryonic stage 9, RNA in situ); (embryonic stage 10, RNA in situ)
- Taf13: (embryonic stage 10, RNA in situ); (embryonic stage 9, RNA in situ)
- Ugt37D1: (embryonic stage 10, RNA in situ); (embryonic stage 9, RNA in situ)
- Alp1 (Alkaline phosphatase 1): (embryonic stage 10, RNA in situ); (embryonic stage 9, RNA in situ)
- GstO2: (embryonic stage 9, RNA in situ); (embryonic stage 10, RNA in situ)
- Ctr9: (embryonic stage 9, RNA in situ); (embryonic stage 10, RNA in situ)
- esg: (embryonic stage 9, RNA in situ); (embryonic stage 10, RNA in situ)
- maf-S: (embryonic stage 10, RNA in situ); (embryonic stage 9, RNA in situ)
- bora: (embryonic stage 9, RNA in situ); (embryonic stage 10, RNA in situ)
- RapGAP1: (embryonic stage 10, RNA in situ); (embryonic stage 9, RNA in situ)
